Organism: Mus musculus
Source: Rat Genome Database disease ontology annotations
Evidence codes: IEP expression pattern; ISO sequence orthology

Genes annotated directly (10):
- Csf3 (colony stimulating factor 3 (granulocyte)): ISO from CTD PMID:15863969
- Tgfb1 (transforming growth factor, beta 1): ISO PMID:7510487
- Il13 (interleukin 13): ISO PMID:12920362
- Cdkn1a (cyclin dependent kinase inhibitor 1A): IEP PMID:15803328
- Icam1 (intercellular adhesion molecule 1): ISO PMID:7916356
- Lmna (lamin A): ISO from CTD PMID:15726408
- Hgf (hepatocyte growth factor): treatment, ISO PMID:14712301
- Tnf (tumor necrosis factor): ISO from CTD PMID:9843018
- Mmp1a (matrix metallopeptidase 1a (interstitial collagenase)): ISO PMID:9804345
- Mmp1b (matrix metallopeptidase 1b (interstitial collagenase)): ISO PMID:9804345

Further genes annotated to more specific terms (3):
Col1a1, Smarcad1, Stat4

Disease: localized scleroderma
A term used to describe a variety of localized asymmetrical SKIN thickening that is similar to those of SYSTEMIC SCLERODERMA but without the disease features in the multiple internal organs and BLOOD VESSELS. Lesions may be characterized as patches or plaques (morphea), bands (linear), or nodules.
Identifier: DOID:8472
Synonyms: circumscribed or localised scleroderma; circumscribed or localized scleroderma; Circumscribed Scleroderma; Frontal Linear Scleroderma en Coup de Sabre; Linear Scleroderma; localised morphea
Parent terms: is a skin disease; is a scleroderma
Child terms with annotated genes: disabling pansclerotic morphea (1); Sclerotylosis (1); Lipodermatosclerosis (1)
